Responder T cell:Blood
Homo sapiens, Enrichr library CellMarker Augmented 2021

Set type: marker genes of a cell type
Resource: http://biocc.hrbmu.edu.cn/CellMarker/

Genes (101):
ITGAX RIPK3 NCF4 TNFRSF4 ARHGAP25 BIN2 CD53 CCR5 C3AR1 CD2 SNX20 ITGB2 APBB1IP CD74 GIMAP5 LSP1 HLA-DRA EVI2B IL2RA ALOX5AP SIGLEC9 MPEG1 FLI1 CD52 ARHGAP9
CSF2RB C1orf162 MYO1F SAMSN1 IGHM HLA-DPB1 PLEK CYTIP SLA SLAMF1 TNFSF8 PSTPIP1 MS4A7 LAIR1 GIMAP7 ABI3 FGR LGALS9 CD86 SPI1 TIPE2 IL10RA FGL2 NCKAP1L DOK2
GPR183 AIF1 PARVG WDFY4 GIMAP4 LST1 HCLS1 TRAC AOAH FCER1G PIK3R5 HCK CD93 GPR65 GIMAP6 IL16 TNFRSF1B LCP2 CCL4 PECAM1 HAVCR2 JAML CYTH4 MNDA LRRC32
GMFG CD3E LAPTM5 CTSS ITGAL CD4 TYROBP CD37 GIMAP1 LY86 SASH3 CD48 FCGR3A SELPLG TAGAP MS4A6A LILRB2 GIMAP8 HLA-DPA1 CD84 RNASE6 PTPRC IKZF1 HCST RASAL3
CD300A
